interleukin-2 receptor complex (GO:0005893)
Homo sapiens, miEAA, GO Annotations indirect mature

microRNAs (70):
hsa-miR-4455 hsa-miR-4430 hsa-miR-6130 hsa-miR-6821-3p hsa-miR-7113-3p hsa-miR-629-3p hsa-miR-4316 hsa-miR-6805-3p hsa-miR-7110-5p hsa-miR-4513 hsa-miR-6129 hsa-miR-1248 hsa-miR-1237-3p hsa-miR-6754-3p hsa-miR-504-3p hsa-miR-6842-5p hsa-miR-920 hsa-miR-6857-3p hsa-miR-6855-3p hsa-miR-4423-5p hsa-miR-642a-5p hsa-miR-4685-3p hsa-miR-1267 hsa-miR-5698 hsa-miR-6837-3p
hsa-miR-6808-3p hsa-miR-744-3p hsa-miR-3126-5p hsa-miR-6501-5p hsa-miR-6734-3p hsa-miR-6866-3p hsa-miR-3135b hsa-miR-6867-3p hsa-miR-4300 hsa-miR-6868-3p hsa-miR-6732-5p hsa-miR-7973 hsa-miR-4302 hsa-miR-6834-5p hsa-miR-6747-5p hsa-miR-3194-3p hsa-miR-3667-3p hsa-miR-6499-3p hsa-miR-2276-5p hsa-miR-5591-5p hsa-miR-412-3p hsa-miR-3124-3p hsa-miR-6127 hsa-miR-6726-5p hsa-miR-188-5p
hsa-miR-4713-5p hsa-miR-4287 hsa-miR-877-3p hsa-miR-6133 hsa-miR-4439 hsa-miR-122-5p hsa-miR-4510 hsa-miR-5088-3p hsa-miR-6875-5p hsa-miR-6515-3p hsa-miR-4469 hsa-miR-6752-5p hsa-miR-1294 hsa-miR-143-5p hsa-miR-6892-3p hsa-miR-367-5p hsa-miR-3136-5p hsa-miR-5691 hsa-miR-3652 hsa-miR-6790-3p
